Gene set: Pathophysiological roles of DUX4 in FSHD1
Species: Homo sapiens
Database: Harmonizome dataset WikiPathways Pathways 2024
Link: https://www.wikipathways.org/pathways/WP5342.html
Set type: pathway
Association: protein-pathway associations from curated pathways
Measurement: association by literature curation

Genes (22):
- MYOG (myogenin)
- VEGFA (vascular endothelial growth factor A)
- ESR2 (estrogen receptor 2)
- MYF5 (myogenic factor 5)
- MYC (MYC proto-oncogene, bHLH transcription factor)
- MYOD1 (myogenic differentiation 1)
- LOC124906748 (beta-defensin 4A)
- ADRB2 (adrenoceptor beta 2)
- TRIM63 (tripartite motif containing 63)
- LOC124905410 (double homeobox protein 4)
- LOC124905411 (double homeobox protein 4)
- FBXO32 (F-box protein 32)
- EP300 (EP300 lysine acetyltransferase)
- PPARGC1A (PPARG coactivator 1 alpha)
- H3Y2 (H3.Y histone 2)
- H3Y1 (H3.Y histone 1)
- UPF1 (UPF1 RNA helicase and ATPase)
- CDKN1A (cyclin dependent kinase inhibitor 1A)
- LOC124905409 (double homeobox protein 4)
- DUX4 (double homeobox 4)
- RET (ret proto-oncogene)
- PAX7 (paired box 7)
